# allantoin degradation to glyoxylate I

Organism: Saccharomyces cerevisiae
Source: YeastCyc, ConsensusPathDB

Genes (3):
- DAL2 (allantoicase)
- DAL3 (ureidoglycolate hydrolase)
- DAL1 (allantoinase)
